microRNA set: cell recognition (GO:0008037)
Species: Rattus norvegicus
Database: miEAA, GO Annotations indirect mature

microRNAs (1):
- rno-miR-21-3p
